Pilomatrixoma
Homo sapiens, Harmonizome dataset DisGeNET Gene-Disease Associations

OMIM mapping confirmed by DO. [SN]. (Human Disease Ontology, DOID_5374)

Link: https://www.disgenet.org/browser/0/1/0/C0206711
Set type: disease
Association: gene-disease associations curated from genetic association studies
Measurement: genetic association by data aggregation from genome-wide association and other genetic association studies

Genes (24):
APC, AR, BCL2, BMP2, CASP14, CASP3, CCND1, CDH17, CTNNB1, DICER1, GREM1, H2AX, KEAP1, LEF1, LGR6, LMNA, MUTYH, OVOL1, OVOL2, PTCHD3, SATB2, SDC1, SPP1, TCHH
